GO term: tRNA-intron lyase activity
Species: Candida albicans SC5314
Database: Gene Ontology annotations
Description: Catalysis of the reaction: pretRNA = a 3'-half-tRNA molecule with a 5'-OH end + a 5'-half-tRNA molecule with a 2',3'-cyclic phosphate end + an intron with a 2',3'-cyclic phosphate and a 5'-hydroxyl terminus.
Identifier: GO:0000213
Synonyms: tRNA-intron endonuclease activity; tRNA-intron endoribonuclease activity
Parent terms: is a RNA endonuclease activity; is a tRNA-specific ribonuclease activity; is a phosphorus-oxygen lyase activity
Aspect: molecular function
Evidence codes: IBA biological aspect of ancestor; NAS non-traceable author statement

Genes annotated directly (3):
- CAALFM_C205670CA (tRNA splicing endonuclease subunit): enables, IBA
- SEN15 (Sen15p): enables, NAS PMID:15273122 | contributes to, IBA
- SEN2 (tRNA splicing endonuclease subunit): enables, IBA
